Phenotype: normal viability upon sulfur starvation
Species: Schizosaccharomyces pombe
Database: PomBase single-locus phenotype annotations
Description: A cell population phenotype in which a normal proportion of cells in the population remains viable under conditions of sulfur starvation.
Identifier: FYPO:0006566
Synonyms: normal cell population viability upon sulfur starvation; normal viability upon sulphur starvation
Parent terms: is a normal phenotype; is a cell population viability

Genes whose perturbation gives this phenotype (3):
- pka1 (cAMP-dependent protein kinase catalytic subunit Pka1): pka1delta (deletion, cell growth assay) PMID:28388826
- rsv1 (DNA-binding transcription repressor Rsv1): rsv1delta (deletion, cell growth assay) PMID:9372444
- sck2 (serine/threonine protein kinase S6K family Sck2): sck2delta (deletion, cell growth assay) PMID:28388826
